# histidyl-tRNA aminoacylation

Organism: Danio rerio
Source: Gene Ontology annotations
Aspect: biological process
Evidence codes: IBA biological aspect of ancestor; IEA electronic annotation

The process of coupling histidine to histidyl-tRNA, catalyzed by histidyl-tRNA synthetase. The histidyl-tRNA synthetase is a class-II synthetase. The activated amino acid is transferred to the 3''-OH group of a histidine-accetping tRNA.

Genes annotated directly (1):
- hars (histidyl-tRNA synthetase): involved in, IEA; IBA

Identifier: GO:0006427
Parent terms: is a tRNA aminoacylation for protein translation
